Erysipelas
Homo sapiens, Enrichr library Rare Diseases GeneRIF ARCHS4 Predictions

Set type: genes associated with a disease
Resource: https://www.ncbi.nlm.nih.gov/gene/about-generif

Genes (200):
PNRC1, MSC, CD40, RNASE3, IL10, IL6R, SIGLEC5, PARVG, TNFRSF1B, NFKBIE, KMO, NFKB1, BST1, MMP19, GBP1, CYBA, LYST, IFIH1, SIGLEC1, TICAM1, LITAF, RIPK1, SERPINB8, EHD1, IL17RA,
IRF5, DRAM1, IL6, CD274, IRAK2, C5AR1, PIK3AP1, CFP, CEBPB, CSF2RB, RHOG, SIRPB1, RNF149, APOBR, GPR84, HCAR2, CMPK2, LILRB4, TNFAIP2, LAPTM5, THEMIS2, MS4A3, HAL, FGR, CEBPD,
SLAMF1, TRAF1, AOAH, PFKFB3, STAT5A, TREM1, PLEK, ACSL1, PTGS2, VASP, IL27, IL1RN, APOL6, FPR2, CXCL8, STX11, NAMPT, SMAP2, ADGRE1, IL10RA, PLAUR, MCL1, TAP1, CFD, LILRB1,
LCP1, CD302, NCF2, OASL, NFAM1, MYO1F, ARHGAP25, CLEC11A, PRTN3, CCL3L3, APBB1IP, DDX60L, LYN, NAMPTP1, PELI1, AMPD3, MAP2K3, SPI1, HCK, NCF4, TFEC, SBNO2, EMILIN2, AP5B1, MNDA,
DENND5A, IL15RA, FFAR3, MX2, SAMD9L, HRH2, DOK3, TLR8, ARAP1, NINJ1, PRKCD, CFLAR, SIRPB2, ADAM8, CYP4F3, PILRA, CLEC4E, TLR4, SIGLEC9, RSAD2, RNASE2, DHX58, TYMP, GPR132, TNIP1,
MPO, AZU1, SLC43A2, NFKBIZ, CASP5, OSCAR, N4BP1, LILRA2, PARP14, SLAMF7, MAN2B1, SOCS3, IRF1, CASP4, MXD1, NADK, LRG1, NFKB2, NIPAL4, BCL3, CTSS, TRIM25, LILRA5, TBXAS1, ICAM1,
AQP9, PIK3R5, ELF4, SAMSN1, ZC3H12A, ITGAX, MAP3K8, NCF1B, GBP2, RELB, SRGN, PIM3, TLR1, TREML4, AIF1, TNIP3, ACOD1, HELZ2, CCRL2, RNF19B, MYO1G, IRAK3, PSTPIP2, G0S2, RAB44,
IFIT3, PTAFR, LILRB2, LCP2, ADGRE2, FOSL2, ATG16L2, OXER1, CCR5, TNFAIP8, IL1B, SIGLEC14, EPSTI1, LILRB3, IFIT2, LILRA6, CXCL3, ADORA2A, SQOR, HCLS1, SERPINB1, ELL, LACTB, TLR2, BACH1
